# Lymphocytic infiltration

Organism: Homo sapiens
Source: Enrichr library DisGeNET
Set type: genes associated with a disease
Resource: https://www.disgenet.org

Genes (51):
AOC3, APAF1, ATN1, BMP6, BRAF, BRCA1, CCK, CCL17, CCL18, CCL5, CCND1, CCR7, CD247, CD274, CD40, CD40LG, CTLA4, CXCL10, CXCL12, CXCL13, CXCL8, CXCR3, CXCR4, CXCR5, ERBB2,
ESR1, FOXP3, GEM, GLB1, HT, IGF2, IL17A, IL33, IL5, IL6, ITIH4, KIR3DL1, LTA, MAPT, PCNA, PDGFRA, POLE, POU5F1, RAG2, SFTPD, SLAMF8, TG, TNF, TNFSF9, TP53,
TSHR
